Gene set: GOMF_MONOAMINE_OXIDASE_ACTIVITY
Species: Mus musculus
Database: MSigDB 2026.2.Mm, GO molecular function
Description: monoamine oxidase activity
Exact source: GO:0097621

Members (14):
Aoc3, Il4i1, Aoc1l2, Dao, Maob, Aoc1, Aoc2, 4930438A08Rik, Aoc1l3, Maoa, Lao1, Aoc1l1, Vcam1, Ddo
